# Fetal Development-L1-Vascular Endothelial Cells

Organism: Homo sapiens
Source: Enrichr library Azimuth 2023
Set type: marker genes of a cell type
Resource: https://azimuth.hubmapconsortium.org/

Genes (9):
- COL4A2 (collagen type IV alpha 2 chain)
- PTPRM (protein tyrosine phosphatase receptor type M)
- FLT1 (fms related receptor tyrosine kinase 1)
- HSPG2 (heparan sulfate proteoglycan 2)
- COL4A1 (collagen type IV alpha 1 chain)
- PTPRB (protein tyrosine phosphatase receptor type B)
- EPAS1 (endothelial PAS domain protein 1)
- TCF4 (transcription factor 4)
- IGFBP7 (insulin like growth factor binding protein 7)
